# pan (pangolin)

Organism: Drosophila melanogaster
Source: TFLink, small-scale evidence

Targets (10):
- ct (cut): electrophoretic mobility shift assay [REDfly]; PMID 29714689, 20965965
- CycE (Cyclin E): electrophoretic mobility shift assay [REDfly]; PMID 20965965, 18606221
- Dll (Distal-less): electrophoretic mobility shift assay [REDfly]; PMID 20965965, 18194655
- dpp (decapentaplegic): DNase I footprinting,electrophoretic mobility shift assay [REDfly]; PMID 17206277, 20965965, 10934014, 18068697
- eve (even skipped): DNase I footprinting,electrophoretic mobility shift assay,inferred by curator [ORegAnno,REDfly]; PMID 12482712, 20965965, 11783990, 26578589
- oc (ocelliless): electrophoretic mobility shift assay [REDfly]; PMID 19268449, 20965965
- Ser (Serrate): DNase I footprinting,inferred by curator [ORegAnno,REDfly]; PMID 14701680, 20965965, 26578589
- slp1 (sloppy paired 1): DNase I footprinting,inferred by curator [ORegAnno,REDfly]; PMID 20965965, 11076769, 26578589
- Tig (Tiggrin): DNase I footprinting,electrophoretic mobility shift assay [REDfly]; PMID 25144371, 20965965
- Ugt37D1 (UDP-glycosyltransferase family 37 member D1): DNase I footprinting,electrophoretic mobility shift assay [REDfly]; PMID 25144371, 20965965, 18418383; DNase I footprinting,electrophoretic mobility shift assay [REDfly]; PMID 25144371, 20965965, 18418383
